Paroxysmal exertion-induced dyskinesia
Homo sapiens, Orphanet rare diseases and associated genes

Paroxysmal exertion-induced dyskinesia (PED) is a form of paroxysmal dyskinesia, characterized by painless attacks of dystonia of the extremities triggered by prolonged physical activities.

Identifier: ORPHA:98811
Parent terms: is a Paroxysmal dyskinesia; is a Rare syndromic intellectual disability without multiple congenital anomalies/dysmorphic syndrome

Associated genes (2):
- PRRT2 (proline rich transmembrane protein 2): disease-causing germline mutation(s), PMID:22902309 PMID:22209761 PMID:23398397
- SLC2A1 (solute carrier family 2 member 1): disease-causing germline mutation(s)
